D0VWN0
Caenorhabditis elegans, GTRD 18.06

Method: at least one ChIP-seq meta-cluster of the factor in the promoter, -1000 to +100 bp from the transcription start site

Bound genes (3):
eel-1 K12H4.5 spcs-3
